double-stranded DNA helicase activity
Drosophila melanogaster, Gene Ontology annotations

Catalysis of the reaction: ATP + H2O = ADP + phosphate, in the presence of double-stranded DNA; drives the unwinding of a DNA helix.

Identifier: GO:0036121
Synonyms: double-stranded DNA-dependent ATP-dependent DNA helicase activity; double-stranded DNA-dependent ATPase activity; dsDNA-dependent ATP-dependent DNA helicase activity; dsDNA-dependent ATPase activity
Parent terms: is a DNA helicase activity
Aspect: molecular function
Evidence codes: ISS sequence or structural similarity

Genes annotated directly (1):
- Upf1 (Upf1 RNA helicase): enables, ISS
